Organism: Canis lupus familiaris
Source: Gene Ontology annotations
Aspect: biological process
Evidence codes: IEA electronic annotation

Genes annotated directly (2):
- TTI1 (TELO2 interacting protein 1): involved in, IEA
- CCAR2 (cell cycle and apoptosis regulator 2): involved in, IEA

Further genes annotated to more specific terms (1):
MAP3K20

GO term: positive regulation of DNA damage checkpoint
Any process that activates or increases the frequency, rate or extent of a DNA damage checkpoint.
Identifier: GO:2000003
Parent terms: is a positive regulation of cell cycle checkpoint; is a regulation of DNA damage checkpoint
Regulates: positively regulates DNA damage checkpoint signaling
Child terms with annotated genes: positive regulation of mitotic DNA damage checkpoint (1)
